GO term: oxaloacetate decarboxylase activity
Species: Mus musculus
Database: Gene Ontology annotations
Description: Catalysis of the reaction: H+ + oxaloacetate = CO2 + pyruvate.
Identifier: GO:0008948
Synonyms: oxalacetic acid decarboxylase activity; oxaloacetate carboxy-lyase (pyruvate-forming)
Parent terms: is a carboxy-lyase activity
Aspect: molecular function
Evidence codes: EXP inferred from experiment; IEA electronic annotation; IMP mutant phenotype; ISO sequence orthology; ISS sequence or structural similarity

Genes annotated directly (4):
- Fahd1 (fumarylacetoacetate hydrolase domain containing 1): enables, IMP (part of metabolic process) PMID:25575590; EXP PMID:32068790; IEA; ISS; 1 more
- Me2 (malic enzyme 2, NAD(+)-dependent, mitochondrial): enables, ISS; IEA; ISO
- Me1 (malic enzyme 1, NADP(+)-dependent, cytosolic): enables, ISS; IEA; ISO
- Me3 (malic enzyme 3, NADP(+)-dependent, mitochondrial): enables, IEA
